# CDK7 (cyclin dependent kinase 7)

Organism: Homo sapiens
Source: KEA3, HIPPIE library
Content: binding partners from HIPPIE

Interacting proteins (143):
- ERCC2 (ERCC excision repair 2, TFIIH core complex helicase subunit)
- MCM7 (minichromosome maintenance complex component 7)
- LASP1 (LIM and SH3 protein 1)
- APP (amyloid beta precursor protein)
- CHD5 (chromodomain helicase DNA binding protein 5)
- AR (androgen receptor)
- CDC27 (cell division cycle 27)
- TAF6 (TATA-box binding protein associated factor 6)
- RPA2 (replication protein A2)
- GTF2H5 (general transcription factor IIH subunit 5)
- CCNH (cyclin H)
- CCNB2 (cyclin B2)
- PNISR (PNN interacting serine and arginine rich protein)
- WAPL (WAPL cohesin release factor)
- CDK19 (cyclin dependent kinase 19)
- CRTAP (cartilage associated protein)
- ELOA (elongin A)
- COIL (coilin)
- GTF3C2 (general transcription factor IIIC subunit 2)
- ESR1 (estrogen receptor 1)
- EHMT1 (euchromatic histone lysine methyltransferase 1)
- HSP90AA1 (heat shock protein 90 alpha family class A member 1)
- RPA1 (replication protein A1)
- WDR70 (WD repeat domain 70)
- H1-1 (H1.1 linker histone, cluster member)
- UBE2D1 (ubiquitin conjugating enzyme E2 D1)
- ZNF687 (zinc finger protein 687)
- MPLKIP (M-phase specific PLK1 interacting protein)
- CDK9 (cyclin dependent kinase 9)
- SUGP2 (SURP and G-patch domain containing 2)
- LYAR (Ly1 antibody reactive)
- ATP2B4 (ATPase plasma membrane Ca2+ transporting 4)
- CCNB1 (cyclin B1)
- RBM28 (RNA binding motif protein 28)
- NUP205 (nucleoporin 205)
- DHX38 (DEAH-box helicase 38)
- CCNL1 (cyclin L1)
- NAT10 (N-acetyltransferase 10)
- DDX10 (DEAD-box helicase 10)
- TCEA1 (transcription elongation factor A1)
- TEX10 (testis expressed 10)
- MED31 (mediator complex subunit 31)
- E2F1 (E2F transcription factor 1)
- A2M (alpha-2-macroglobulin)
- MKI67 (marker of proliferation Ki-67)
- TP53 (tumor protein p53)
- ERCC3 (ERCC excision repair 3, TFIIH core complex helicase subunit)
- HSP90AB1 (heat shock protein 90 alpha family class B member 1)
- PRKCI (protein kinase C iota)
- TAF2 (TATA-box binding protein associated factor 2)
- ACAD11 (acyl-CoA dehydrogenase family member 11)
- GTF3C5 (general transcription factor IIIC subunit 5)
- RPL39 (ribosomal protein L39)
- CTDP1 (CTD phosphatase 1)
- SRPK2 (SRSF protein kinase 2)
- PUS7 (pseudouridine synthase 7)
- ZNF512 (zinc finger protein 512)
- CTR9 (CTR9 component of Paf1/RNA polymerase II complex)
- SUPT5H (SPT5 homolog, DSIF elongation factor subunit)
- MASP1 (MBL associated serine protease 1)
- POLR2A (RNA polymerase II subunit A)
- EEF1A2 (eukaryotic translation elongation factor 1 alpha 2)
- THRA (thyroid hormone receptor alpha)
- GTF2H3 (general transcription factor IIH subunit 3)
- RPA3 (replication protein A3)
- BRCA1 (BRCA1 DNA repair associated)
- PWP1 (PWP1 homolog, endonuclein)
- CDK4 (cyclin dependent kinase 4)
- CCNL2 (cyclin L2)
- SRPK1 (SRSF protein kinase 1)
- TPR (translocated promoter region, nuclear basket protein)
- TAF5 (TATA-box binding protein associated factor 5)
- RIF1 (replication timing regulatory factor 1)
- MAZ (MYC associated zinc finger protein)
- DDX52 (DExD-box helicase 52)
- SEC16A (SEC16 homolog A, endoplasmic reticulum export factor)
- PCGF6 (polycomb group ring finger 6)
- MTA1 (metastasis associated 1)
- PI4KB (phosphatidylinositol 4-kinase beta)
- PRIM1 (DNA primase subunit 1)
- GTF2E2 (general transcription factor IIE subunit 2)
- TAF4 (TATA-box binding protein associated factor 4)
- ECH1 (enoyl-CoA hydratase 1)
- TAF7 (TATA-box binding protein associated factor 7)
- ZFP30 (ZFP30 zinc finger protein)
- MGA (MAX dimerization protein MGA)
- GTF2H1 (general transcription factor IIH subunit 1)
- TAF1 (TATA-box binding protein associated factor 1)
- CDK5 (cyclin dependent kinase 5)
- MNAT1 (MNAT1 component of CDK activating kinase)
- ZNF281 (zinc finger protein 281)
- ELL (elongation factor for RNA polymerase II)
- DDX56 (DEAD-box helicase 56)
- CDK11B (cyclin dependent kinase 11B)
- CDKN1A (cyclin dependent kinase inhibitor 1A)
- SMAD1 (SMAD family member 1)
- CDK1 (cyclin dependent kinase 1)
- MED17 (mediator complex subunit 17)
- RARA (retinoic acid receptor alpha)
- FKBP5 (FKBP prolyl isomerase 5)
- HDAC2 (histone deacetylase 2)
- HDGFL2 (HDGF like 2)
- TBC1D32 (TBC1 domain family member 32)
- CCT2 (chaperonin containing TCP1 subunit 2)
- CDK2 (cyclin dependent kinase 2)
- ZBED1 (zinc finger BED-type containing 1)
- GNL2 (G protein nucleolar 2)
- DDB2 (damage specific DNA binding protein 2)
- HNRNPF (heterogeneous nuclear ribonucleoprotein F)
- CDC37 (cell division cycle 37, HSP90 cochaperone)
- HNRNPU (heterogeneous nuclear ribonucleoprotein U)
- LAS1L (LAS1 like ribosome biogenesis factor)
- RRP1B (ribosomal RNA processing 1B)
- CDK20 (cyclin dependent kinase 20)
- CDC16 (cell division cycle 16)
- GTF3C1 (general transcription factor IIIC subunit 1)
- CDK6 (cyclin dependent kinase 6)
- POLR2B (RNA polymerase II subunit B)
- HSD17B4 (hydroxysteroid 17-beta dehydrogenase 4)
- VDR (vitamin D receptor)
- CDK7 (cyclin dependent kinase 7)
- CNBP (CCHC-type zinc finger nucleic acid binding protein)
- CALCOCO2 (calcium binding and coiled-coil domain 2)
- MTA3 (metastasis associated 1 family member 3)
- NEK6 (NIMA related kinase 6)
- CCNE1 (cyclin E1)
- GTF3C3 (general transcription factor IIIC subunit 3)
- GTPBP4 (GTP binding protein 4)
- CDKN1B (cyclin dependent kinase inhibitor 1B)
- RUVBL2 (RuvB like AAA ATPase 2)
- MED21 (mediator complex subunit 21)
- ANXA2 (annexin A2)
- YTHDF3 (YTH N6-methyladenosine RNA binding protein F3)
- SURF6 (surfeit 6)
- UVSSA (UV stimulated scaffold protein A)
- ERCC5 (ERCC excision repair 5, endonuclease)
- MBP (myelin basic protein)
- GTF2E1 (general transcription factor IIE subunit 1)
- CCNA2 (cyclin A2)
- PPM1G (protein phosphatase, Mg2+/Mn2+ dependent 1G)
- CCND2 (cyclin D2)
- ARRB2 (arrestin beta 2)
- PES1 (pescadillo ribosomal biogenesis factor 1)
